microRNA set: PCTP
Species: Homo sapiens
Database: miEAA, NPInter mature

microRNAs (57):
hsa-miR-106a-3p hsa-miR-1200 hsa-miR-1205 hsa-miR-1245a hsa-miR-1258 hsa-miR-125a-3p hsa-miR-125b-1-3p hsa-miR-128-3p hsa-miR-1286 hsa-miR-1304-5p hsa-miR-130b-3p hsa-miR-132-3p hsa-miR-136-3p hsa-miR-148b-3p hsa-miR-16-1-3p hsa-miR-188-3p hsa-miR-196a-3p hsa-miR-196b-3p hsa-miR-202-3p hsa-miR-2117 hsa-miR-212-3p hsa-miR-27a-3p hsa-miR-27b-3p hsa-miR-29a-3p hsa-miR-30a-3p
hsa-miR-30d-3p hsa-miR-30e-3p hsa-miR-3155a hsa-miR-3168 hsa-miR-376c-3p hsa-miR-4276 hsa-miR-4277 hsa-miR-4282 hsa-miR-4319 hsa-miR-4324 hsa-miR-4458 hsa-miR-4500 hsa-miR-466 hsa-miR-484 hsa-miR-495-3p hsa-miR-497-3p hsa-miR-500a-3p hsa-miR-511-5p hsa-miR-513b-5p hsa-miR-513c-5p hsa-miR-526b-3p hsa-miR-548d-3p hsa-miR-570-3p hsa-miR-603 hsa-miR-605-5p
hsa-miR-618 hsa-miR-622 hsa-miR-644a hsa-miR-664a-3p hsa-miR-665 hsa-miR-670-3p hsa-miR-98-5p
